RPGR
Homo sapiens, Enrichr library BioPlex 2017

Set type: proteins that physically interact with the named protein or belong to its complex
Resource: http://bioplex.hms.harvard.edu/

Genes (15):
ATP1A4, HYCC1, IDE, LRWD1, MTMR1, NPHP1, NPHP4, NR2F2, ORC2, ORC3, PDE6D, PDLIM7, RPGRIP1L, SPSB3, TUBB1
